GO term: catecholamine uptake
Species: Macaca mulatta
Database: Gene Ontology annotations
Description: The directed movement of catecholamine into a cell.
Identifier: GO:0090493
Parent terms: is a organic hydroxy compound transport; is a nitrogen compound transport
Child terms with annotated genes: norepinephrine uptake (5); dopamine uptake (7)
Aspect: biological process
Evidence codes: IEA electronic annotation

Genes annotated directly (1):
- SLC6A2 (solute carrier family 6 member 2): involved in, IEA

Further genes annotated to more specific terms (6):
MAPK15 SLC29A4 SLC22A1 SLC6A3 SLC22A2 SLC22A3
